Organism: Homo sapiens
Source: miEAA, miRBase Seed family mature

microRNAs (1):
hsa-miR-6822-3p

microRNA set: GGCUCUA
